Organism: Homo sapiens
Source: Gene Ontology annotations
Aspect: molecular function
Evidence codes: IBA biological aspect of ancestor; IDA direct assay; IEA electronic annotation

Genes annotated directly (2):
- SARM1 (sterile alpha and TIR motif containing 1): enables, IDA PMID:28334607; IDA PMID:31128467; IDA PMID:31439792; IDA PMID:31439793; 5 more
- SIRAL1 (SIR2 antiphage like 1): enables, IDA PMID:41249820

GO term: NAD+ nucleosidase activity
Catalysis of the reaction: NAD+ + H2O = ADP-D-ribose + nicotinamide + H+.
Identifier: GO:0003953
Synonyms: beta-NAD(+) glycohydrolase activity; diphosphopyridine nucleosidase activity; DPNase activity; NAD glycohydrolase activity; NAD nucleosidase activity; NAD(+) glycohydrolase activity
Parent terms: is a hydrolase activity, hydrolyzing N-glycosyl compounds
